Macrophage, Prostate
Mus musculus, CellMarker 2.0

Cell Ontology: CL:0000235
Papers: Regenerative potential of prostate luminal cells revealed by single-cell analysis. Science (New York, N.Y.) 2020 (PMID 32355025) | TNF is a potential therapeutic target to suppress prostatic inflammation and hyperplasia in autoimmune disease. Nature communications 2022 (PMID 35440548)
Tissue: Prostate
Condition: normal

Marker genes (3):
- Cd14 (CD14 antigen): experiment (PMID 32355025)
- Iba1 (induction of brown adipocytes 1): experiment (PMID 32355025)
- Itgam (integrin alpha M): experiment (PMID 35440548)
